microRNA set: adult walking behavior (GO:0007628)
Species: Mus musculus
Database: miEAA, GO Annotations indirect mature

microRNAs (108):
mmu-miR-129-5p mmu-miR-466m-3p mmu-miR-5101 mmu-miR-466l-5p mmu-miR-212-5p mmu-miR-694 mmu-miR-3073a-5p mmu-miR-124-3p mmu-miR-7b-5p mmu-miR-1896 mmu-miR-129-2-3p mmu-miR-291a-3p mmu-miR-425-5p mmu-miR-532-3p mmu-miR-3110-5p mmu-miR-329-3p mmu-miR-16-5p mmu-miR-27b-3p mmu-miR-295-3p mmu-miR-15b-5p mmu-miR-466o-3p mmu-miR-376c-3p mmu-miR-1931 mmu-miR-3473a mmu-miR-471-3p
mmu-miR-5125 mmu-miR-3085-3p mmu-miR-302b-3p mmu-miR-467f mmu-miR-882 mmu-miR-24-3p mmu-miR-15a-5p mmu-miR-185-5p mmu-miR-153-3p mmu-miR-804 mmu-miR-3059-5p mmu-miR-155-5p mmu-miR-17-5p mmu-miR-3089-5p mmu-miR-743b-3p mmu-miR-673-5p mmu-miR-669m-3p mmu-miR-34b-5p mmu-miR-3064-5p mmu-miR-1195 mmu-miR-466i-5p mmu-miR-672-5p mmu-miR-136-5p mmu-miR-451a mmu-miR-362-3p
mmu-miR-470-5p mmu-miR-297a-5p mmu-miR-302a-3p mmu-miR-433-3p mmu-miR-26a-5p mmu-miR-712-5p mmu-miR-181a-5p mmu-miR-324-3p mmu-miR-302d-3p mmu-miR-132-3p mmu-miR-686 mmu-miR-30e-5p mmu-miR-466f-3p mmu-miR-3102-3p mmu-miR-495-3p mmu-miR-758-3p mmu-miR-322-5p mmu-miR-541-5p mmu-miR-3113-5p mmu-miR-466k mmu-miR-3473c mmu-miR-223-3p mmu-miR-1955-3p mmu-miR-294-3p mmu-miR-205-5p
mmu-miR-466i-3p mmu-miR-872-5p mmu-miR-1192 mmu-miR-497a-5p mmu-miR-27a-3p mmu-miR-3065-5p mmu-miR-743a-3p mmu-miR-5127 mmu-miR-679-3p mmu-miR-301b-3p mmu-miR-488-3p mmu-miR-181b-5p mmu-miR-340-5p mmu-miR-105 mmu-miR-129-1-3p mmu-miR-1907 mmu-miR-9-5p mmu-miR-203-5p mmu-miR-3470b mmu-miR-19b-3p mmu-miR-190a-5p mmu-miR-466d-5p mmu-miR-195a-5p mmu-miR-1930-5p mmu-miR-3087-3p
mmu-miR-669b-5p mmu-miR-3093-5p mmu-let-7b-5p mmu-miR-3074-5p mmu-miR-149-5p mmu-miR-1199-5p mmu-miR-150-5p mmu-miR-1943-5p
